microRNA set: ACADSB
Species: Homo sapiens
Database: miEAA, NPInter mature

microRNAs (25):
hsa-miR-374a-3p, hsa-miR-20a-3p, hsa-miR-301a-3p, hsa-miR-519c-3p, hsa-miR-20b-3p, hsa-miR-106b-3p, hsa-miR-526b-3p, hsa-miR-130b-3p, hsa-miR-519b-3p, hsa-miR-130a-3p, hsa-miR-17-3p, hsa-miR-34c-3p, hsa-miR-19a-3p, hsa-miR-301b-3p, hsa-miR-183-3p, hsa-miR-19b-1-5p, hsa-miR-454-3p, hsa-miR-93-3p, hsa-miR-519d-3p, hsa-miR-944, hsa-miR-126-3p, hsa-miR-519a-3p, hsa-miR-31-3p, hsa-miR-106a-3p, hsa-miR-4295
